Epithelial cell, Gut
Mus musculus, CellMarker 2.0

Cell Ontology: CL:0000066
Papers: ISX-29 manipulates endocrine progenitor fate revealing conserved intestinal lineages in mouse and human organoids. Molecular metabolism 2020 (PMID 32180555)
Tissue: Gut
Condition: normal

Marker genes (1):
- Vil1 (villin 1): experiment (PMID 32180555)
